Organism: Mus musculus
Source: Gene Ontology annotations
Aspect: molecular function
Evidence codes: IBA biological aspect of ancestor; IDA direct assay; IEA electronic annotation; ISO sequence orthology; ISS sequence or structural similarity

Genes annotated directly (10):
- Gap43 (growth associated protein 43): enables, IBA; ISO; IEA
- Plekhn1 (pleckstrin homology domain containing N1): enables, ISS; IBA; IEA; ISO
- Wdr45 (WD repeat domain 45): enables, ISS; IEA; ISO
- Fgd2 (FYVE, RhoGEF and PH domain containing 2): enables, IDA PMID:18838382
- Snx11 (sorting nexin 11): enables, ISS; IBA; IEA; ISO
- Ankfy1 (ankyrin repeat and FYVE domain containing 1): enables, IEA; ISO
- Nlrp3 (NLR family, pyrin domain containing 3): enables, IDA PMID:34861190; ISO
- Plcd1 (phospholipase C, delta 1): enables, IDA PMID:23892088; IEA
- Rnf34 (ring finger protein 34): enables, ISS; IEA; ISO
- Dennd1a (DENN domain containing 1A): enables, IDA PMID:20159556; IBA

Genes annotated directly: enables, IBA (12):
- Dennd1b (DENN domain containing 1B)
- Dennd1c (DENN domain containing 1C)
- Hip1 (huntingtin interacting protein 1)
- Hip1r (huntingtin interacting protein 1 related)
- Rcsd1 (RCSD domain containing 1)
- Rubcn (RUN domain and cysteine-rich domain containing, Beclin 1-interacting protein)
- Rubcnl (RUN and cysteine rich domain containing beclin 1 interacting protein like)
- Snx10 (sorting nexin 10)
- Snx20 (sorting nexin 20)
- Snx21 (sorting nexin family member 21)
- Snx24 (sorting nexing 24)
- Washc2 (WASH complex subunit 2)

Genes annotated directly: enables, IEA (5):
Phlda1, Phlda2, Snx3, Arhgap32, Phlda3

Further genes annotated to more specific terms (172):
Acap2, Actn2, Adap1, Adap2, Akt1, Alox15, Amer1, Amer2, Anxa2, Anxa8, Apba1, Arap1, Arap2, Arap3, Arfip1, Arfip2, Arhgap9, Asap1, Atg2a, Atg2b, Atp13a2, Avil, Bbs5, Btk, Cadps,
Capg, Cert1, Cgas, Chmp3, Clvs1, Clvs2, Commd1, Cyth3, Dab2, Dab2ip, Dapp1, Defb3, Defb4, Defb5, Defb6, Defb7, Defb8, Dnm1, Dnm2, Exoc1, Exoc7, Fcho2, Fchsd1, Fchsd2, Fermt2,
Flii, Frmpd4, Fundc2, Fzd7, Gab2, Gbf1, Golph3, Golph3l, Gramd2a, Gsdma, Gsdma2, Gsdma3, Gsdmc, Gsdmc2, Gsdmc3, Gsdmc4, Gsdmd, Gsdme, Gsn, Hcn1, Inppl1, Iqgap1, Iqgap2, Irgm1, Jph2,
Kcnj1, Kcnj2, Kcnj3, Kcnq1, Kif16b, Krit1, Lancl2, Ldlrap1, Mapkap1, Mark1, Mbl1, Mbl2, Mtss2, Myo10, Myo1b, Myo1g, Ncf4, Npm1, Nrgn, Obscn, Ogt, Osbp, Osbpl2, Osbpl5, Osbpl8,
Pard3, Pfn1, Pfn2, Picalm, Pikfyve, Pirt, Pla2g4a, Pla2g4e, Plcb1, Plcz1, Plek2, Plekha3, Plekha4, Plekha5, Plekha8, Plekhb2, Plekhf1, Rab35, Racgap1, Rag2, Rbsn, Rph3a, Rs1, Rufy4, Sap30l,
Scin, Sdcbp, Sdcbp2, Sestd1, Sh3pxd2a, Sh3pxd2b, Snap91, Snx12, Snx13, Snx14, Snx18, Snx19, Snx27, Snx4, Snx5, Sting1, Svil, Syt1, Syt10, Syt3, Syt5, Syt7, Syt9, Sytl2, Tecpr1,
Tirap, Tom1, Tpcn1, Tpcn2, Trpm3, Ttpa, Tulp1, Twf1, Twf2, Veph1, Vil1, Vill, Vps13b, Vps36, Wdr45b, Wipi1, Wipi2, Zfyve1, Zfyve16, Zfyve19, Zfyve26, Zfyve28

GO term: phosphatidylinositol phosphate binding
Binding to phosphatidylinositol phosphate.
Identifier: GO:1901981
Parent terms: is a phospholipid binding
Child terms with annotated genes: phosphatidylinositol-4,5-bisphosphate binding (99); phosphatidylinositol-3,4,5-trisphosphate binding (46); phosphatidylinositol-5-phosphate binding (22); phosphatidylinositol-3-phosphate binding (49); phosphatidylinositol-4-phosphate binding (39); phosphatidylinositol-3,5-bisphosphate binding (32)
